regulation of aspartic-type endopeptidase activity involved in amyloid precursor protein catabolic process
Homo sapiens, miEAA, miRPathDB GO Biological process mature

microRNAs (3):
hsa-miR-200c-3p, hsa-miR-205-5p, hsa-miR-5007-3p
